# RBPJL (recombination signal binding protein for immunoglobulin kappa J region like)

Organism: Homo sapiens
Source: ChEA3 tissue library, urinary
Content: genes co-expressed with the factor in samples of this tissue

Co-expressed genes (300):
MATN4, RNF151, RP11-311H10.7, PPP1R2P5, CTD-2126E3.5, RP5-1166A24.1, TMPRSS13, RNF103-CHMP3, RP11-350J20.9, KRT18P20, RP11-345P4.11, SMARCE1P5, DMRTC2, RPS6P2, RHBDF1P1, RP11-815J4.5, ATP5MC1P1, ABCG2, AC006028.11, BIRC8, HOXB13, ZFAND6P1, RP11-553L6.3, AC079150.2, RP11-168J18.6,
BTBD10P1, TUBBP8, KRT3, ATP2B3, RP11-989E6.13, RP11-1109M24.13, BRWD1P1, SEC14L1P1, NDUFB5P1, R3HDM2P2, CDV3P1, SCDP1, KASH5, GDI2P1, RP1-192P9.1, UROC1, ME2P1, TMPOP2, RP11-385M4.2, HPCA, IGKV2OR22-4, MYL6P5, RP3-406A7.3, CTNNA1P1, TREML2,
SRRM4, KB-1683C8.1, DNAJB1P1, RP11-753E22.3, SLC6A7, RP11-643G16.3, MTCO1P45, TMIE, ATP4A, FLT1P1, HMGA1P6, RP5-934G17.6, CLIC4P3, RP11-654E17.2, ALDOAP1, CTD-2315A10.1, VEZF1P1, NPM1P6, KRT8P5, TMEM95, SDC4P, RP1-138B7.6, THAP12P2, CTBP2P7, HMGA1P8,
AC139143.2, RP11-219G17.6, CACNG3, RP11-124D2.7, ALDOAP2, RP11-666O2.5, RP3-323K23.3, AC090804.1, KRT8P10, WASF4P, CEP295NL, CGB1, SERPINH1P1, RP11-368M16.6, PRPF38AP1, RPS4XP19, H4C12, SEPTIN7P8, MSNP1, CYP4F9P, RP11-555H23.1, CCDC9, ACTBL2, RP11-325P15.2, ZKSCAN7P1,
BLOC1S2P1, RP1-130L23.1, DAZAP2P1, EIF3LP3, TTLL8, PRR13P4, TUBB8P9, MAPRE1P1, UBBP3, MEIOSIN, RP11-438L7.3, EIF1P4, POTEKP, SMIM21, ACTG1P21, RP11-123M21.2, MYO18A, KRT8P24, RPS4XP10, AC008265.2, POTEJ, RP11-452D2.2, SEPTIN7P7, RP11-514O12.4, AC005534.6,
NUDT4B, NUDT4P2, AC111200.7, SHC1P1, MFRP, OLA1P1, RANP3, RP11-342M1.7, CALM2P3, DPH3P1, RP11-471J7.1, RPL23AP66, SH2D4B, RP11-411B10.5, CTAGE10P, CTA-714B7.4, NPM1P43, RP11-12A20.7, UBBP1, RP11-58K22.2, RP11-157L3.11, GLDCP1, RP11-23F23.3, CTB-158E9.2, RP5-972B16.2,
RP11-641A6.5, CALM2P2, RP11-443I9.1, RPL34P33, RP4-744I24.4, MC2R, PGAM1P2, RP11-615I2.3, CYCSP51, COX6CP16, VEGFD, RPS3AP2, RPLP1P11, RP11-585F1.8, RP4-803A2.1, MT1P3, C5orf52, PTP4A1P2, UBA52P5, BMPR1AP1, RPS4XP3, RP11-386M24.4, CAP1P2, AC005795.1, TMED10P1,
FABP3P2, SLC25A5P8, AC013470.6, RP11-161H23.10, PTMAP2, NDUFB9P2, ACTBP11, RP11-538P18.1, RP11-164H5.1, CCN5, RP5-837J1.1, KCNT1, ABCF2P1, RP1-4G17.5, MTRNR2L13, THAP12P6, FAM120C, UBE2NL, RP11-137N23.1, HSP90AB7P, AC005077.7, RP3-393P12.1, PDIA3P1, RP11-467L13.4, RP11-746M1.8,
PTMAP1, AKAP17BP, NUTF2P6, RP11-672L10.5, GRK6P1, RP11-618P17.4, TUBB8, RP11-93O17.1, CACNG2, COX5BP1, HNRNPA1P64, RP1-191J18.65, RP11-411B10.8, KB-1073A2.1, CTD-2132N18.3, CTC-471J1.10, ABHD17AP4, THAP12P9, RBMS2P1, ERP29P1, AC068137.13, COX6CP10, AC009413.2, XTBD1P1, IMMTP1,
RP11-396C23.3, HSP90AB6P, PMPCAP1, RP11-157J24.1, RP11-430C1.2, FAM216B, STK24P1, ATP5MC2P1, EIF5P1, BX842568.4, RP11-440K22.1, RP11-747H12.4, NTRK1, RP11-343B5.1, RPL7AP66, HMGB1P30, KRT18P4, RPL17P51, UBBP4, RP3-432I18.1, RPS20P35, CLIC4P1, ACTG1P17, RPL10P1, AC004920.2,
RP1-182O16.1, RP11-1042B17.1, DRC5, CHCHD3P1, CROCCP1, TECRP2, SNX19P2, GOLGA6L7, CYP2D7, RP11-680L20.1, PKMP2, AC109631.1, AC092573.2, ANP32AP1, AL138479.3, FKBP1C, AC079305.5, RPL30P2, CTC-512J14.7, RPSAP22, RP11-452K20.1, RP11-492I2.1, RP11-529G21.3, RPS15AP9, SSX2B,
B3GNT2P1, RP11-147K6.2, RP11-548K12.2, RP11-542E6.3, KRT26, RP11-10F11.2, RP11-676M6.1, RP11-178L8.1, RPL21P107, RP11-488L18.3, CTD-2200P10.1, RP11-96C23.12, RPS4XP17, RP11-126D17.1, PTH2, AC099535.4, CNN2P10, RP11-956A19.1, BRWD1P2, RPL17P20, HS6ST1P1, AC108039.1, CACNA1F, VWA8P1, RP11-722G7.1
